Bisanthe pulchripennis: curated Gene Ontology annotations
Source: UniProt-GOA
Evidence codes: ISS sequence or structural similarity

extracellular region (cellular component, GO:0005576)
- P86644 (Periviscerokinin-1): located in, ISS
- P86645 (Periviscerokinin-2): located in, ISS
